Organism: Homo sapiens
Source: ChEA3 tissue library, urinary
Content: genes co-expressed with the factor in samples of this tissue

Co-expressed genes (300):
USP37, LIN54, TASOR, U2SURP, EXOC8, ATR, ZNF644, B3GALNT2, EVI5, ZMYM1, MIER1, PIK3R4, SRBD1, RLF, CLASP2, MFN1, CEP97, CDC27, APPL1, KPNA1, USP24, ZZZ3, TRAPPC8, FBXO45, ATAD2B,
ACAP2, GAPVD1, OPA1, AFG2A, ZNF654, FOXN2, AHCTF1, TOMM70, DIS3, MAP3K2, PIKFYVE, SELENOI, PRKD3, STAG1, STRN, WDR3, PDS5A, HLTF, PKN2, EDEM3, BBX, TSLIG2, SPAST, ORC2, UTP25,
ZNF280C, UTP15, RGPD8, ELF2, NEK4, MYSM1, GPATCH11, HEATR5B, NFXL1, RASA2, ZNF148, TBC1D31, TPR, ZNF678, GTF3C3, ZBTB33, GSTCD, PMS1, NPAT, DCAF17, SPRTN, RO60, UTP20, SMC6, TOPBP1,
WDR5B, MCM8, TAF2, DHX15, ZSCAN20, ZCCHC4, MYNN, ANAPC1, NAA15, CSDE1, SP3, RANBP2, RBM15, CHML, LNPK, OSBPL11, NAA50, ZGRF1, WDR26, KLHL8, KBTBD8, LARP1B, LARP4, CEP135, RLIM,
FANCM, WDR36, CSNK1G3, MAN1A2, SLC10A7, UCHL5, AGPS, DENND1B, DHX36, PBRM1, POLR1B, RBMXL1, G2E3, SFMBT1, FBXW7, RP11-176H8.1, CRYBG3, GDAP2, LCORL, WAPL, EPS15, ARMC8, SETD2, RIF1, PDIK1L,
HBS1L, CDC73, RAPGEF6, ANKAR, ANGEL2, ZYG11B, DCUN1D1, METTL8, CEP350, GMPS, THUMPD2, MIGA1, BARD1, NCBP1, SWT1, ROCK2, USP15, APLF, ATP11C, CCNT1, CEP85L, SIKE1, PRDM5, SDE2, RMP64,
RC3H2, NOC3L, XPO1, RPS6KC1, RMND5A, GEN1, HAUS6, PRPF40A, CAMSAP2, HEATR1, RBL1, SASS6, NAA25, BRWD3, PPP6R3, IDE, HSPA4L, CHORDC1, CACUL1, CLCC1, ZBTB24, ASTE1, TAF4B, AP4E1, HACE1,
PPP4R2, TUT4, DGKE, ZNF35, TRMT13, GPR180, RAD18, PUS7L, MGA, SNRNP48, TRNT1, ASXL2, RYK, CIP2A, RAB3GAP2, TEX10, DR1, TBC1D12, DENND4A, RTKN2, TTF2, PAPOLG, SLC4A1AP, NUP98, TTC13,
POLR2B, INTS7, RB1CC1, WDR43, SETD7, GUF1, POFUT3, RBM26, USP33, YOD1, RC3H1, QTRT2, OTUD4, WFDC11, SYDE2, CDK12, TRA2B, KIF2A, EPHA6, CCP110, DHX8, RNGTT, OXNAD1, CCSAP, CHD1,
ZRANB3, INTS8, ANKRD28, NSUN3, PSME4, CCDC66, PHF6, SUZ12, USP46, CENPC, MIB1, UBXN7, USP48, NUFIP2, FNIP1, MSL2, ZBTB41, CLOCK, GRK3, ZFX, LIN9, FASTKD1, FYTTD1, RPE, MED12L,
GCFC2, CCDC138, MAGI3, RALGPS2, FIRRM, UBA6, ZDBF2, PAXIP1, NR1D2, ASH1L, RUFY2, PLLP, XRCC2, SLC35D4, SPICE1, DENND6A, ZBED6, SMARCAD1, TLK2, KLHL28, NEK1, MID2, PIK3CA, ASCC3, KLHL11,
VHL, RSBN1, RBM27, ZNF621, ZNF236, RBBP5, GSK3B, APC, BBS7, BTAF1, DDX20, KPNA4, EXOC5, TRIP12, MCOLN2, EYA3, SERBP1, CEP85, BAZ1A, ANKRD13C, RBM41, S100PBP, OMA1, GNPDA2, MYCBP2

Transcription factor: ZBTB11 (zinc finger and BTB domain containing 11)
